# lipid binding

Organism: Homo sapiens
Source: Gene Ontology annotations
Aspect: molecular function
Further genes annotated only to more specific terms: 588
Evidence codes: EXP inferred from experiment; IBA biological aspect of ancestor; IDA direct assay; IEA electronic annotation; IMP mutant phenotype; IPI physical interaction; ISS sequence or structural similarity; NAS non-traceable author statement; TAS traceable author statement

Binding to a lipid.

Genes annotated directly (74):
- PLIN1 (perilipin 1): enables, NAS PMID:9521880
- PPARD (peroxisome proliferator activated receptor delta): enables, IDA PMID:12955147
- HCK (HCK proto-oncogene, Src family tyrosine kinase): enables, EXP PMID:31877324
- ANXA1 (annexin A1): enables, EXP PMID:8756690
- LPAR3 (lysophosphatidic acid receptor 3): enables, TAS PMID:10488122; IEA
- ANXA6 (annexin A6): enables, IMP PMID:16605264
- BAX (BCL2 associated X, apoptosis regulator): enables, IDA PMID:14522999
- FABP6 (fatty acid binding protein 6): enables, TAS PMID:7588781; IEA
- CD36 (CD36 molecule (CD36 blood group)): enables, IDA PMID:10772654
- DGKB (diacylglycerol kinase beta): enables, IDA (has input sphingosine; directly positively regulates ATP-dependent diacylglycerol kinase activity; directly positively regulates glycerolipid metabolic process) PMID:22627129; IEA
- S1PR4 (sphingosine-1-phosphate receptor 4): enables, TAS PMID:10679247
- PRLR (prolactin receptor): enables, EXP (has input ChEBI:73001) PMID:25846210; EXP (has input ChEBI:73001; has input ChEBI:74909) PMID:25846210; IPI with ChEBI:16038, ChEBI:18303, ChEBI:28874 PMID:25846210
- S1PR3 (sphingosine-1-phosphate receptor 3): enables, TAS PMID:9409733
- SNAP25 (synaptosome associated protein 25): enables, EXP PMID:30916996
- FER (FER tyrosine kinase): enables, IDA PMID:19738202
- SPART (spartin): enables, IDA PMID:38190532
- LPAR2 (lysophosphatidic acid receptor 2): enables, TAS PMID:9525886; IEA
- BIN1 (bridging integrator 1): enables, EXP PMID:18658220; EXP (has input ChEBI:78018) PMID:18658220
- SNCA (synuclein alpha): enables, EXP (has input ChEBI:73001; has input ChEBI:132565) PMID:11286556; EXP PMID:20524659; EXP (has input ChEBI:34080) PMID:22315227
- APOA4 (apolipoprotein A4): enables, IMP PMID:16159879; IEA
- SPRR2A (small proline rich protein 2A): enables, IDA PMID:34735226
- BIN3 (bridging integrator 3): contributes to, IBA
- SPHK1 (sphingosine kinase 1): enables, IDA PMID:24929359
- MVB12B (multivesicular body subunit 12B): enables, IMP PMID:22232651
- MAL (mal, T cell differentiation protein (MAL blood group)): enables, TAS PMID:10739088
- APOH (apolipoprotein H): enables, IDA PMID:222615
- DCD (dermcidin): enables, EXP PMID:22262861; EXP PMID:28888369
- APOC2 (apolipoprotein C2): enables, IDA PMID:10727238
- SNF8 (SNF8 subunit of ESCRT-II): enables, IPI with ChEBI:16038, ChEBI:49183 PMID:18539118
- CD4 (CD4 molecule): enables, EXP (has input ChEBI:78018) PMID:19781520; EXP PMID:9622505
- ADORA2A (adenosine A2a receptor): enables, IPI with ChEBI:45240, ChEBI:60723 PMID:25692595
- RASGRP2 (RAS guanyl releasing protein 2): enables, TAS PMID:9789079
- LTC4S (leukotriene C4 synthase): enables, IDA PMID:8706658; IEA
- IAPP (islet amyloid polypeptide): enables, EXP PMID:32077246
- APOA2 (apolipoprotein A2): enables, IDA PMID:14967812; IEA
- DGKA (diacylglycerol kinase alpha): enables, IDA (has input sphingosine; directly positively regulates ATP-dependent diacylglycerol kinase activity; directly positively regulates glycerolipid metabolic process) PMID:22627129; IEA
- APOE (apolipoprotein E): enables, IDA PMID:4066713; IEA
- PPARA (peroxisome proliferator activated receptor alpha): enables, IDA PMID:12955147; IEA
- S1PR2 (sphingosine-1-phosphate receptor 2): enables, TAS PMID:10617617
- COQ9 (coenzyme Q9): enables, IDA PMID:25339443; IEA; IBA
- DGKG (diacylglycerol kinase gamma): enables, IDA (has input sphingosine; directly positively regulates ATP-dependent diacylglycerol kinase activity; directly positively regulates glycerolipid metabolic process) PMID:22627129; IEA
- SCARB1 (scavenger receptor class B member 1): enables, IBA
- TREM2 (triggering receptor expressed on myeloid cells 2): enables, TAS PMID:29518356; IEA
- CD55 (CD55 molecule (Cromer blood group)): enables, IDA PMID:12731067
- APOL1 (apolipoprotein L1): enables, IDA PMID:16020735; IEA; IBA
- LIPF (lipase F, gastric type): enables, NAS PMID:2753032
- SYT1 (synaptotagmin 1): enables, EXP PMID:27191789; IDA (has input ChEBI:16113; has input ChEBI:73215; has input ChEBI:79098; has input ChEBI:73124; has input ChEBI:73001) PMID:27191789
- PACSIN3 (protein kinase C and casein kinase substrate in neurons 3): enables, IDA PMID:23236520; IEA
- FABP7 (fatty acid binding protein 7): enables, TAS PMID:9375786; IEA
- ACBD6 (acyl-CoA binding domain containing 6): enables, IMP PMID:37951597
- GLTP (glycolipid transfer protein): enables, IDA PMID:15901739
- FABP5 (fatty acid binding protein 5): enables, TAS PMID:1512466; IEA
- APOL2 (apolipoprotein L2): enables, NAS PMID:11374903; IEA; IBA
- UNC119B (unc-119 lipid binding chaperone B): enables, IDA PMID:22085962; IBA
- TWNK (twinkle mtDNA helicase): enables, IDA PMID:34950192
- GHR (growth hormone receptor): enables, EXP (has input ChEBI:74909; has input ChEBI:73001) PMID:25846210
- PITPNA (phosphatidylinositol transfer protein alpha): enables, EXP PMID:14962392
- BLNK (B cell linker): enables, IMP (has input ChEBI:16038; has input ChEBI:64482) PMID:25140054; IDA (has input ChEBI:52360; has input ChEBI:74986) PMID:32051419
- RASGRP1 (RAS guanyl releasing protein 1): enables, TAS PMID:9582122
- FIS1 (fission, mitochondrial 1): enables, EXP PMID:14623186; IBA
- TARDBP (TAR DNA binding protein): enables, EXP PMID:26735904
- CETP (cholesteryl ester transfer protein): enables, IDA PMID:3818596; IEA
- MBP (myelin basic protein): enables, EXP (has input ChEBI:78018) PMID:16420483; EXP PMID:18326633
- PLAAT3 (phospholipase A and acyltransferase 3): enables, EXP PMID:22605381
- APOA5 (apolipoprotein A5): enables, IDA PMID:12810715; IEA
- DEFB107A (defensin beta 107A): enables, IMP
- FERMT3 (FERM domain containing kindlin 3): enables, EXP PMID:27101375
- UNC119 (unc-119 lipid binding chaperone): enables, IDA PMID:21642972; IDA PMID:22085962; IBA
- MVB12A (multivesicular body subunit 12A): enables, IMP PMID:22232651
- CASP4 (caspase 4): enables, IDA (has input lipid A(4-)) PMID:25119034; IDA (has input lipid A(4-)) PMID:32510692; IDA (has input lipid A(4-)) PMID:37993712
- HDLBP (high density lipoprotein binding protein): enables, TAS PMID:1318310
- COQ8B (coenzyme Q8B): enables, ISS
- PEX3 (peroxisomal biogenesis factor 3): enables, IDA PMID:19715730
- BAD (BCL2 associated agonist of cell death): enables, IDA PMID:19667065

Genes annotated directly: enables, IEA (67):
- ACOT11 (acyl-CoA thioesterase 11)
- ACOT12 (acyl-CoA thioesterase 12)
- APOA1 (apolipoprotein A1)
- APOC3 (apolipoprotein C3)
- APOD (apolipoprotein D)
- BPI (bactericidal permeability increasing protein)
- BPIFA1 (BPI fold containing family A member 1)
- BPIFA2 (BPI fold containing family A member 2)
- BPIFA3 (BPI fold containing family A member 3)
- BPIFA4P (BPI fold containing family A member 4, pseudogene)
- BPIFB1 (BPI fold containing family B member 1)
- BPIFB2 (BPI fold containing family B member 2)
- BPIFB3 (BPI fold containing family B member 3)
- BPIFB4 (BPI fold containing family B member 4)
- BPIFB6 (BPI fold containing family B member 6)
- BPIFC (BPI fold containing family C)
- CERT1 (ceramide transporter 1)
- CRABP1 (cellular retinoic acid binding protein 1)
- CRABP2 (cellular retinoic acid binding protein 2)
- DLC1 (DLC1 Rho GTPase activating protein)
- ESYT1 (extended synaptotagmin 1)
- ESYT2 (extended synaptotagmin 2)
- ESYT3 (extended synaptotagmin 3)
- FAAH (fatty acid amide hydrolase)
- FABP1 (fatty acid binding protein 1)
- FABP12 (fatty acid binding protein 12)
- FABP2 (fatty acid binding protein 2)
- FABP3 (fatty acid binding protein 3)
- FABP4 (fatty acid binding protein 4)
- FABP5P3 (fatty acid binding protein 5 pseudogene 3)
- FABP9 (fatty acid binding protein 9)
- FYB1 (FYN binding protein 1)
- LBP (lipopolysaccharide binding protein)
- LPAR1 (lysophosphatidic acid receptor 1)
- MTTP (microsomal triglyceride transfer protein)
- OSBP (oxysterol binding protein)
- OSBP2 (oxysterol binding protein 2)
- OSBPL10 (oxysterol binding protein like 10)
- OSBPL11 (oxysterol binding protein like 11)
- OSBPL1A (oxysterol binding protein like 1A)
- OSBPL2 (oxysterol binding protein like 2)
- OSBPL3 (oxysterol binding protein like 3)
- OSBPL5 (oxysterol binding protein like 5)
- OSBPL6 (oxysterol binding protein like 6)
- OSBPL7 (oxysterol binding protein like 7)
- OSBPL8 (oxysterol binding protein like 8)
- OSBPL9 (oxysterol binding protein like 9)
- PACSIN2 (protein kinase C and casein kinase substrate in neurons 2)
- PCTP (phosphatidylcholine transfer protein)
- PCYT1A (phosphate cytidylyltransferase 1A, choline)
- PDZD8 (PDZ domain containing 8)
- PLTP (phospholipid transfer protein)
- PMP2 (peripheral myelin protein 2)
- RBP1 (retinol binding protein 1)
- RBP2 (retinol binding protein 2)
- RBP5 (retinol binding protein 5)
- RBP7 (retinol binding protein 7)
- STAR (steroidogenic acute regulatory protein)
- STARD10 (StAR related lipid transfer domain containing 10)
- STARD13 (StAR related lipid transfer domain containing 13)
- STARD3 (StAR related lipid transfer domain containing 3)
- STARD4 (StAR related lipid transfer domain containing 4)
- STARD5 (StAR related lipid transfer domain containing 5)
- STARD6 (StAR related lipid transfer domain containing 6)
- STARD7 (StAR related lipid transfer domain containing 7)
- STARD8 (StAR related lipid transfer domain containing 8)
- STARD9 (StAR related lipid transfer domain containing 9)

Genes annotated directly: enables, IEA; IBA (6):
- APOL6 (apolipoprotein L6)
- APOLD1 (apolipoprotein L domain containing 1)
- APOL3 (apolipoprotein L3)
- APOL5 (apolipoprotein L5)
- TEX2 (testis expressed 2)
- APOL4 (apolipoprotein L4)

Shown not to apply (1):
- S100A10 (S100 calcium binding protein A10): enables, IDA PMID:23861394

Identifier: GO:0008289
Parent terms: is a binding
Child terms with annotated genes: lipopolysaccharide binding (40); steroid binding (102); fatty acid binding (47); phospholipid binding (435); triglyceride binding (4); isoprenoid binding (38); diacylglycerol binding (16); lipid antigen binding (6); sphingolipid binding (29); glycolipid binding (31); lipopeptide binding (10); fatty acid derivative binding (16)
